ERBB3 (erb-b2 receptor tyrosine kinase 3)
Homo sapiens, KEA3, STRING library

Content: functional partners from STRING

Associated proteins (2061):
ANGPT1, HMGA2, PI3, COL1A1, PTPRZ1, MEMO1, UMOD, TOP3A, H3-7, DSG2, PTK2, MITF, FREM2, RHBDL1, HPRT1, TACSTD2, REN, WNT6, RDX, STAMBP, VGLL2, TRIB3, TMEFF1, APLNR, DEPTOR,
ZNF273, ASCL4, ANKRD66, ANTXR2, SIRPG, XG, WNT1, BIRC5, RASAL1, ITGA3, REL, PPP1R16B, NOD2, GLIS3, NCK2, HNRNPD, STARD13, DDX3X, DDR1, PTPN23, MMP1, POU2F3, SKP1, PAX3, UTRN,
SLPI, TNF, RFXANK, KMT2D, NCKAP5, KLK6, GPR52, DIRC3, LIN7A, SMUG1, CLDN4, GLI2, MDM4, LGALS1, TNFRSF10A, HAS2, CA7, SMARCA4, TMSB10, SOCS5, DEFB103A, SFTPA2, SPRYD7, PPARG, FGFBP2,
CTLA4, FHIT, HOXB1, VMA21, MTA3, MAPK13, DLL1, FCGR1BP, SLC35F2, CDKN2B, CRK, ZEB1, ANKRD18A, ACIN1, STK3, MAL, VCP, NFKB1, FASLG, EFNA5, ANKRD10, RND1, KRT18, EYA3, NPFFR2,
AXIN1, DIRC1, S100A6, UROD, GRB14, PCYT1B, HEY2, ANKRD22, TFRC, FRZB, TGFA, NR4A2, CCNB1, NKX2-1, RAI14, FZD1, HEATR6, FZD10, ARHGAP18, HUWE1, SNAI2, MAPK12, FGF14, MATN2, FANK1,
ARF3, FDPS, CLCN4, NBEA, GRB7, ROCK1, GAA, ABCC1, MMP14, FGF3, EREG, DACH2, KCND3, VCL, ITGB4, FGF21, EBF4, GGT2P, CD274, GHRHR, ST6GALNAC5, PTPRQ, CORO1A, DLG1, ATP7A,
ANKRD2, CD1C, HSD17B7, EPHA2, MYCL, COL21A1, KRT8, WNT3, SLCO5A1, THPO, RYK, ANKRD7, LLGL2, SSX1, C4B, EFNB2, APBA2, DLX2, CD83, PRKDC, NEUROG1, VWF, VAV3, C4BPB, PGF,
FOLH1, KANK1, HMOX1, JUP, HSP90AB1, NRAS, BMI1, BIRC3, FCGRT, APOA1, ADGRA3, SRF, INS-IGF2, TANC1, ICA1, PPP1R12B, ELF3, CREB3L4, STARD8, CDKN2C, AKT1, POU6F1, NEU2, SHOX, THBS1,
ANXA2, NME1, CREBBP, TSC22D2, SOX9, TLR2, CHN1, BARD1, WNT7A, MRPL49, SIAH2, SOS1, LTA4H, UBE3A, ADRB2, CASP8, PEG3, RBL2, CADPS2, SNRPN, EPHA1, ANKEF1, CAMK2B, NKX2-5, THY1,
MRAP, LRIG1, GFI1B, MLH1, MMP3, MYBL2, LRP5, ASB4, CLDN3, PATJ, ANKRD16, NPM1, TFF3, MPO, RARS1, ICAM1, FCGR3A, ADAM9, DLC1, PLA2G2D, ASB12, CCR5, MUSK, STK11, DRD2,
PRKACA, RERG, CCDC186, PAFAH1B1, BCL2L1, GFAP, LHX1, ARID2, MSH6, GATA3, ADAMTS9, HRG, DAG1, FXYD3, SPINT1, EPSTI1, SHC4, DRD3, CUL1, UGT2B7, EGR2, RHOH, EPS15, FGF8, FBXW7,
IL17A, LCN2, CSF1, GNS, IL2RA, POU1F1, MTCP1, MTA2, TBP, FA2H, ADAM15, PLEK, REM2, SPEN, ANKS3, STAT5A, SIX6, SOS2, LRRC1, TLE5, RPS13, INSR, FER, RAB12, GJA5,
RAP2C, RASA2, POLB, POU4F3, PEBP1, IGF1R, TYMS, HSPA1A, EIF4EBP1, SEMA3A, VEGFA, PVALB, NOG, EPS15L1, PTPRR, PRKCA, LRP1B, SULF2, MICA, CRB3, CASP9, WWC3, SLIT1, LILRA2, COX8A,
TNS2, NKPD1, TPTE, GPC3, IL23A, RASD2, FGF13, TCF3, DLX6, CEP70, LHX9, LDB2, SIX3, WASF3, RHOU, LEF1, ANKRD36B, IGFBP1, MED23, MASTL, CBLB, MAP4K5, AREG, NOTCH2, TAGAP,
CNTN1, TJP3, NBEAL2, NFKBID, MPDZ, MATN4, SOD2, SOX13, BEST3, NCOA3, ASB1, STAT2, CD46, LRIG3, ID1, EP300, DRD4, CLDN7, E2F5, NRBP1, SLC11A1, RET, B3GLCT, FOS, EYA1,
TRIM33, DNTT, FZD2, HPGDS, APPL1, TLE4, LACC1, CFLAR, SOX30, RAP1B, CTSD, DUSP12, BCAR3, ADH1C, CSF1R, ARID1B, TP53, TSC1, GNRH1, TSC22D1, ERBB2, ADIPOQ, ID4, CARNS1, H2AC20,
CDC25C, CLCNKB, KSR1, ANKRD55, FEM1A, OVOL3, PAPLN, MAGOH, ELF5, DMPK, STAP2, SHC2, FTSJ1, PITX2, CAT, MUC6, STAT5B, MAG, MAP3K9, IL6, CDH19, PTK2B, RASD1, FASN, LRRC4B,
CD34, ATRX, TXN, DKK1, THRA, NOS3, PSMD13, OGG1, PTK7, ASB16, FLRT3, FOXM1, CASP3, ANKRD29, SIX2, VANGL1, IL19, EYA2, CPLANE2, RHOF, RAC1, GSTM1, ARF6, SHANK2, CDC42,
ABL2, PTPN13, EEA1, MMD, MYD88, DPEP1, TRIM2, PIK3C2A, PTPRH, CARTPT, FKBP1A, PTHLH, HLA-DPB1, EZH2, H2AC18, RND3, ACTC1, ITGB6, EFNA3, ASB3, DCX, CTCF, DDX41, UACA, ANKLE1,
THADA, BRCA2, ASB2, MINK1, SHANK1, GSN, GAS6, DNMT3A, LRP8, FLT3LG, PTBP2, SERPINA1, CRHR2, CACNA1C, TNS3, TXK, SPHKAP, PCDH7, LNX2, ADAMTS7, IHH, EBF2, RHOB, WNT10B, GABPB1,
DRD5, SPAG16, INPPL1, TBC1D31, RAP2B, KCNJ1, BARHL1, PTPN2, COPS5, PDGFC, LEFTY2, VAV2, STARD3, PIP5K1C, SLC8A1, GDNF, MPZ, SI, PGR, RASA4B, TXNIP, IFNG, UBA1, NR1I2, SLC20A2,
MAPK1, RIPK4, NTRK3, CRYZL1, TOP2A, CALU, PLLP, ROS1, EDNRB, ANKRD30B, PTPN12, IL2, ANKRD50, DUSP6, MKRN3, NEO1, NRG3, TRIM3, SLC34A2, CTSL, PMEL, ATG5, PLEC, CREB3L2, WNT5B,
IMMP2L, GRIN2A, CCNA2, THRB, SYN1, CSPG5, SULT2A1, RAC2, SON, ELANE, PMP22, FZD9, DKK2, WDR17, SP3, MAPK14, GNAO1, RIT2, CHL1, FKBP1B, RRAS, NEUROD1, PPP1R9A, PLCG2, SNAI1,
PLG, IRGM, HSPA5, CD19, F3, CPE, HGF, HOXB7, LRP6, WDTC1, GRHL2, FST, AXIN2, HNF4A, GNA11, RHOBTB2, STAT6, HOXD13, ALDH1A1, SFRP2, CTSH, BAK1, CEBPA, SCRIB, GFI1,
PTPRE, ANGPTL4, RHOBTB1, AFF4, GJB1, AFP, SEMA4D, TNFSF11, PGAM2, SRARP, ANKDD1B, NOTCH3, HOXA5, CSMD1, OAT, LHCGR, FGF11, OLIG2, GNAL, DEPDC5, POU5F1, DYNC1H1, MAGI3, MUC1, ANK3,
BCL11A, RNF41, DNM2, RAB11B, PLCG1, SALL4, ADAMTS16, USH2A, FABP1, VEGFD, MIER1, RXRA, MEF2C, RBL1, ADAMTS18, FGFR4, CDH15, CYTL1, ITK, CHKB, ANKRD30BL, GNRHR, LINGO1, INPP4B, F11R,
NICN1, GMNN, ANKRD62, ALK, ADORA1, ANKRD18B, RIPK2, RRAD, ADRA2B, SLC38A5, DLL3, PPL, TGFBR2, DOCK8, PTPN7, RBM15B, PRKCI, GAB2, TOP3B, LAMA2, TIMP4, HMOX2, PLXNB1, PPP1R12C, KNTC1,
HDAC1, FGFR3, MAPK6, AKR1C3, ASB15, MAP2K7, PCYT1A, DCN, RBPJL, HK1, CDC42EP3, ASTE1, RB1, FGF10, AFF3, PDGFB, LRIG2, CASP7, DIRAS1, POU4F2, MMP15, DNM1, TLX1, ANKRD23, BMP4,
TLR1, RAPH1, RCVRN, ARSA, SCNN1A, CHRNA5, SOST, SCYL1, ITGB8, ATM, KITLG, KRT17, MAPK15, RTN4RL2, TWIST1, MAPK10, CXCR4, SMAD3, IGHV3-11, SLC16A2, EBF1, TNFSF15, ANTXR1, GPR21, BAIAP2L1,
TONSL, EPO, HACE1, MCL1, YAP1, PTPRD, CXXC1, GLI1, CCL2, ELK3, KIF5B, AP1M2, NECTIN4, EPB41L2, ADA, PALS2, PIK3CA, PTPRG, PTPRS, DSC3, AKT2, MTPN, USP6, PHLPP2, PROM1,
TNFRSF25, STRADA, DCPH1, ZNF674, RHOV, ANKDD1A, FGF4, CSF2, EGFLAM, ANKAR, PTPN3, GRB10, LAMA5, ZAP70, RHBDF1, DUSP4, DICER1, KANK4, PI4K2A, CASR, SIRT1, ASZ1, PRKCZ, MET, FGF7,
ACTG1, SEPHS1, ASH2L, FBLIM1, ATF2, HRAS, TNK2, TSPAN13, TYRO3, POTEF, EFNA2, IGHV3-43D, AGR2, FZD3, GFRA3, IGHV3-15, CDKN3, PRKN, CDKN1A, TNS4, SKP2, IGFBP6, NRARP, TLE3, MFNG,
STAT4, ESR2, EGF, SERPINB5, MKI67, BCL6, ANKFY1, CDH1, SLC25A16, BCL2L11, PTPN1, CREB1, IGF2, BIRC2, PTER, ANKHD1, AFDN, BLNK, MUC5B, TIMP1, MAPK8, CA1, TSC2, KLRK1, HNF1A,
SERPINE1, SHB, DIRAS2, ITPR1, AAK1, OVOL2, RAD51, PPP3CA, SETD2, BCAR1, ARX, FRS2, E2F4, ADAMTSL4, CTTNBP2, FOXC1, RBP1, EFNB1, TYRP1, FOXB1, HSPB2, CDKN1B, TGFBI, PCGF2, LAMA1,
LDLR, RUNX2, EPB41L3, BRAF, GDF15, ATOH8, SOX2, SLC14A1, CLCNKA, COX5A, RPS6KB1, LFNG, FOXE1, ASB14, JUN, KCNN4, ADAM10, ANKRD20A3P, SYN3, SNURF, GGTLC3, EBF3, IPMK, AKT1S1, CRIM1,
UBE2K, TELO2, TGFB1, PLP1, BACH2, FLOT2, ARID3A, NCAM1, SLC30A8, RPGR, ZBTB16, SIN3A, NBEAL1, ANKRD46, PRDX2, ANKRD20A2P, TMEM144, ATF6, CDK1, NTF4, PLIN1, MST1R, IRF6, PIK3R1, CDH11,
MUC4, MTA1, BTK, PDGFRB, ITPR2, CD99, NID1, BMP1, NUMBL, CD1B, WNT7B, MOBP, NFASC, KMT2B, TRDN, PREX1, ERBB4, RAB4B, CRB2, NDRG1, MIB1, BARHL2, ARHGAP28, GRAP, RASL10A,
CAV1, DSC2, FOLR1, EPHA7, ACVR1C, NCK1, FKBP14, DLG2, DUSP1, SEMA3B, PARD3, NCAM2, SCN5A, EPN1, WNT10A, KCNC1, NF1, GJA1, LGI1, HSPBAP1, CLEC12A, VLDLR, NDP, RIT1, NFKBIB,
DMD, PTCH1, MEGF10, ANKRD42, NR5A1, RPS26, SDHD, EYS, OAS1, PUM2, DACH1, DOK3, CD82, MARCHF7, ANXA5, ERVW-1, LIN7C, SFRP4, IGF2BP3, MECP2, TNFAIP3, ZFX, HSPB3, FCGR1A, ERAL1,
UBE2S, FGF5, CNTF, OVOL1, FBN2, CLEC11A, NAA25, CDKN2D, DLX1, PDCD4, TNKS2, RAB7A, AKTIP, EPHB2, SMN1, GNAS, MAP4K2, GATA2, ANKRD65, SPRY3, SALL1, HNRNPC, CYTIP, DLX4, FBN1,
MUC20, MAP4K1, PARP1, ZFHX3, PTPN20, CADM1, ANKRD61, E2F2, CTNND1, RHOD, RASL11B, PDGFA, MMP2, JAK2, CLK3, PITX3, UGT8, PCSK9, SLC12A3, KSR2, ERRFI1, EPHA3, HSPB1, HSPA12B, AZGP1,
FOXD3, GSTP1, FOXA2, RBM15, ARL11, FGF23, CDC25B, CCND2, IGFBP2, PTPN18, PTPRB, IGF2R, TERT, PLA2G5, NPFFR1, FURIN, EIF4G1, ALB, ADAM17, HLA-DQA1, FGR, POU5F2, ARID1A, PARD3B, ARL3,
GUCY2D, PPP1R13L, SPARC, PCSK5, PROP1, RHOQ, ASB11, TACC3, STOX1, RAB5A, ZNF479, F9, CYTH2, PTF1A, KANK3, CYTH3, ADRB1, MAPK7, ESRP1, CD24, IMMT, KRT5, RASL12, ASB10, SLC49A4,
TSHB, SSTR3, EML4, DLL4, TNKS, XBP1, RPS6, NUDT12, TYR, POU3F3, HCN4, ITGB5, SHH, GOLPH3, COBL, ASB18, NOS2, DAPP1, PARK7, CST3, EIF3A, SHC3, PAX6, ILK, CCL18,
DOK2, CYTH1, TFAP2A, NFKBIE, BEST2, EPCAM, CXCL12, TNS1, DLK1, CYCS, SMAD7, NHLH1, DUSP7, FGF18, AP3B1, IL18RAP, BDNF, TIE1, MAPK11, PTEN, DYRK1A, RPS6KA1, MSN, SRC, DNMT1,
TFAP2C, IFIH1, SFTPD, PIK3C2G, KCND2, BCAS1, PTS, ATOH7, ATOH1, CTNNB1, SYNGAP1, CLEC16A, CCND1, ERBIN, CRB1, GPT, NUP214, GTF3A, TYK2, LAMC2, PA2G4, MUC16, VRK2, SFRP5, SIL1,
EHF, SHOC2, PDGFD, IGFBP5, TLE6, HSP90B1, PIK3CG, BEST1, KRT14, STAT1, RPL13A, CA9, CSPG4, COL4A1, MPP2, NRG4, BTC, DUSP5, PALB2, CLDN11, SUOX, XPO1, ADGRL3, NPPB, ANKRD17,
PTH1R, SOX21, LIG3, FGF9, GLI3, ANKRD37, CYP19A1, RPS25, INHBA, LIMK1, TLE1, PTCH2, ANKRD26, SKIDA1, LGI4, GLE1, SLIT2, GAPVD1, NFKB2, IP6K1, CITED1, SAG, NEDD4, EDN1, ADAMTS12,
ZHX2, EPB41, ASPH, G2E3, FLT1, ASB9, ANKRD30A, GGT1, TLR4, DOP1B, MGAM, TNP1, HSD17B10, TDP1, DSP, CBLC, CRKL, WWC1, ABI3, ASCL1, ANKMY2, ALPL, CDK9, HDAC6, DNAJA1,
PROS1, SDHC, CSF3, RNF139, ARSK, AGRN, MAP2K2, NCOR1, BRK1, AGO2, TAB2, ETV4, PDF, VAV1, POU6F2, MDM2, ELAVL1, NFE2L2, RFNG, TBX1, TBK1, ANKRD28, GEM, GNG12, ARHGAP40,
NGFR, PRSS8, CD74, ADAMTS20, ALAS2, CCL4, UBB, LIN28A, FEM1B, MIB2, TNFRSF13C, ANKRA2, PBX1, RBP4, POLK, POU3F1, BMP10, ADAM12, RERGL, HLA-DQB1, TIAM1, ANKRD49, FGL1, SEZ6L2, GSK3B,
LONRF2, MSLN, VIM, ANKRD44, ANKRD54, NEFH, PTK6, HOXA4, PTPRF, INSRR, SOX8, CD44, HNRNPA1, LHX2, ADAM22, PPP1R16A, NANOG, DHFR, IL18R1, MUC15, RNF43, BMPR1B, PLD1, YARS1, DVL1,
ANGPT4, TMEM125, PDIA3, GRIN1, FYN, RAPGEF6, NKX2-2, MC1R, CDH13, CDH17, WASF1, PIK3R2, PLIN2, ASB6, TSC22D4, PDGFRA, TKFC, ADRA2C, WDFY2, ANKRD20A4P, OCLN, PRDM10, BECN1, CTTN, DEFB103B,
FOSL2, ACVR1B, JAG1, COL2A1, CCDC122, TCF7L2, GALNT2, LGALS3, UBC, IDH1, MEGF11, ABCB1, APBB1IP, DLG4, RASA4, SH2B3, PUM1, A1BG, SSX2, CLTC, PSMD10, CDK5, CSNK2A2, MMP7, SLF1,
ANK1, CNTN4, PTPN6, TRAF3, CHRD, ANKRD35, DDX19B, ACTA2, ZFP57, RECK, CNTN5, STK4, XIAP, EGFR, KANK2, MSX1, POU4F1, AR, SDHB, SPDEF, RHOC, TOP1, CALR, LAMP2, GAPDH,
ASB5, TRAP1, A1BG-AS1, CCND3, RELA, SMARCA2, MED12, SULF1, ADGRB3, MANF, PTPRK, EGR1, CNTN2, IL3, CES2, ANKRD9, KLHDC8B, NPHS1, ERMN, TBCE, PDE6B, ADAMTS17, GRIN2C, ETF1, PIK3CB,
PTPN4, SOX11, NTRK1, ANKS4B, LRRC7, EPS8, RORA, HPCA, TCF12, FOSL1, PIDD1, EPHB4, MAL2, FBLN2, IRS4, ITPKA, HDAC2, S100A14, NFIC, LRRK2, AXL, SNCA, LHX5, RAB25, PARP2,
BRD4, NTRK2, TIMP3, LRBA, CRHR1, TLE2, CHRNA3, SLC31A1, HOXD11, STRA6, EPGN, VTCN1, C1QTNF6, KDF1, WNT16, RBBP8NL, TNFRSF1A, ADAM19, TSC22D3, ANKRD36C, FGF22, CISH, TNIK, MUC5AC, EPB41L1,
AURKB, WNT4, RGS4, KLF5, ALPP, WNT2, ACVRL1, USH1G, CADM3, EPHA4, PSEN1, TMPRSS2, DHH, VEGFB, IL1RAPL1, TBL1X, ARAP2, PDCD1LG2, NR4A1, EIF4E, NRCAM, TWSG1, GRB2, IGHV4-38-2, ARAF,
MAP4K3, ST14, VTN, SLC2A1, CNR1, ANGPT2, USP6NL, TMEFF2, CBL, TNFSF13B, SEMA4F, IGFBP3, EPHB1, LGALS3BP, RASA1, TGFBR1, FLNA, NOTCH2NLA, TRH, WNT2B, DSPP, CYP1B1, TCF4, MAP2K1, KLK3,
IQSEC2, PLCB2, PTPRN, DDX6, ARSH, WEE1, PHLDA1, PLAU, IRS1, PTPN22, SOX4, ESRP2, C4BPA, SDC1, RHOJ, SYK, POU3F4, DLG3, RALGDS, TNFRSF10B, CXCL1, POU2F2, EPB41L4B, BMP2, TWNK,
SQSTM1, ERAS, GAB4, NFKBIA, SIX1, FMN1, KDM6B, ETS1, TIMP2, PIP4K2A, NES, MAPK9, WNT9A, MOG, ASIC1, CXCL8, LAMB1, MMP11, ATF3, PTH, SMO, SH3KBP1, RAB5B, WT1, ANKRD6,
EFNA4, STAT3, ROR1, EFNA1, FZD7, AKT3, TGFB3, ZNF703, PPP1R27, HOXD10, HBEGF, ANKRD36, RNASEL, SPRY1, E2F3, MYH14, WNT8B, ACVR1, FGF6, WWP1, MYC, COQ7, MAP2K5, ITPKC, CEACAM5,
LGALS4, SPRY2, FLRT1, DIRAS3, NF2, EEF1A2, BAMBI, GABPB2, ARHGEF7, CDK4, ABCG2, TLR6, FBN3, MTOR, CFP, ANKRD52, ANKRD24, NRG1, OLIG1, EFNB3, FAS, SOX10, CGN, SNCAIP, CDC25A,
BMP6, TSSK6, POU5F1B, TFAP2B, IRAK1, EPOR, EPHA6, CYP1A1, IGFBP4, SH2D1A, GAB1, RHBDF2, IL6R, CYTH4, N4BP1, KRT4, ARHGEF16, RASL11A, CD40, RAB4A, ABI2, COL3A1, TP73, FABP7, ENPEP,
IL6ST, SHC1, BARX1, NRG2, FLCN, SPOP, YES1, ABL1, RASL10B, SMAD2, KRABD4, RABL2A, PTGS2, BSND, MRAS, KCND1, RHBDL3, NEDD9, FZD6, EZR, TRPA1, TGFB2, FZD5, LRRK1, LAMP1,
SOD1, SULT2B1, CTBP1, PPP2R2C, LATS2, CD226, E2F1, ANKRD20A1, LAD1, RNLS, WNT5A, KRT7, CHST14, B2M, DVL3, REM1, RIN1, MPHOSPH8, TEK, TBX5, RASA3, IL11, GREB1, IRS2, NSUN6,
MYCN, C3, DAB1, VWA1, ASB13, CAMLG, FLOT1, IKZF4, ADAMTS1, THOC2, CAV2, TSPAN8, RHEBL1, CBX5, PAX1, FGF16, EPHB3, ANKS1A, CCNE2, ARL15, TBC1D25, ASB7, HLA-DRB1, LAMC1, HOXB2,
BGLAP, RHEB, CASKIN2, NUMB, GIP, RBPJ, ANKRD1, KDR, PLD2, FBXO9, LDB1, AGTR2, CCN2, APIP, LAMC3, KDM5C, CFB, RTN4R, CRIPTO, FZD4, EIF2AK3, MEST, HLA-B, ITGA6, TMPRSS11E,
DDR2, CYP2A6, AGT, RAC3, NCOA2, POU3F2, RABGEF1, NOBOX, EPHA10, CSK, BCL3, GRAPL, CBFA2T3, HIF1A, CHMP2B, RPS27A, CD247, EPHB6, ETV6, ANKRD53, BMPR1A, MGMT, SIAH1, UBASH3A, RALA,
TNFSF10, SOCS1, STAG2, DUSP9, FGFR2, VEGFC, MBP, ANK2, DERL2, CDC37, RABL2B, ANKS1B, IL10, HSPG2, WNT8A, GFRA1, PI4KB, CCNG2, CASK, DCTN1, PTPRC, MMP27, RACK1, KIT, INVS,
UQCR10, NR2F2, HSPA8, MMP9, PAX2, FGF19, CDH3, NLK, EPHA5, RAPGEF2, UQCRH, S100A4, FEM1C, SLIT3, CADM4, MEIS2, ACTB, BRCA1, CS, PRX, MAOA, TAMALIN, RALB, HPN, JUNB,
HCK, VGLL3, BMP7, PIK3R3, SDK2, VIL1, LATS1, BACE1, MAPK3, ERCC1, ZNF81, GOLGA1, SCGB2A2, CDK5R1, PTGES3, CCHCR1, ACVR2A, PPP1R12A, PIGA, COL5A2, HSPA4, BMX, IP6K2, CHN2, PPP2R2A,
SACK1B, SLC4A1, HGS, TFF1, FGF2, TBL1XR1, AUTS2, ESPN, SPRY4, SEPHS2, KIDINS220, NR2F1, GRAP2, FGF17, SEMA6A, DOK4, GUK1, MIPEP, KDM6A, TDRD6, COL1A2, ENPP2, ABI1, CIC, NUCLEOLIN,
APP, DROSHA, PPP1R1B, SOX3, CCDC144A, BEST4, SFRP1, FGF20, PDCD1, MAOB, FOXA1, FANCD2, SMAD4, COL4A5, INPP5A, ESR1, EYA4, ANKRD60, NGF, YBX1, BNC2, YY1, CELSR2, RAB17, LCK,
AP2M1, CDH2, FOSB, PIK3C2B, TRRAP, PRLR, NRBP2, LNX1, CNOT3, LRRC4C, GNG11, ZEB2, ETS2, L1CAM, APBA1, SPON1, PTPN11, RAB11A, ITGB1, CASKIN1, NEDD4L, PPM1L, ITPR3, RND2, FRAS1,
LYN, PHLPP1, PTPN9, NOTCH1, DVL2, PCDH1, WAS, JAK1, JAK3, PIK3C3, NR3C1, FLT3, LZTR1, NOTCH4, FGF12, MAPK4, FOXO3, FLT4, MDK, RASSF1, FBRSL1, ITPKB, CPLX1, ANKS6, GNAQ,
RHOA, GAD1, ZNF217, ZFAND4, C17orf75, RAP1A, NPTX2, WNT9B, HLA-A, GATA4, WWTR1, C1QBP, ABTB1, STUB1, VWCE, PGK1, FZD8, KRAS, ESPNL, FGF1, SLC35F1, SLC12A1, DOCK7, DISC1, AURKA,
FRK, KRT19, ALPG, ASB8, WWOX, DHX36, STX17, CDC16, PXN, NFKBIZ, IP6K3, SYN2, USP8, CDKN2A, NTS, ESRRB, ZNF207, ANKRD63, CANX, FGFR1, SMARCB1, ANKRD27, MAPT, RYR2, AFG2A,
WDR38, LEP, PRL, DRD1, TRIM24, ERCC6, VCAN, ARSB, ACHE, KMT2C, RAPSN, CUL2, MERTK, MTRNR2L5, LGR5, EWSR1, SDC4, ID2, JAG2, FN1, ALPI, COMMD5, GRM8, SHBG, HOXD9,
ITCH, RPTOR, DNA2, NTF3, RPN1, L3MBTL1, GAD2, PLA2G2A, FOXO1, NR4A3, SUCLG1, INS, SPINT2, RICTOR, E2F6, VRK3, LIN7B, PPM1F, RHBDL2, AQP4, CASQ2, RHOG, TJP1, CDK6, ITGB3,
CITED2, WNT3A, AEBP2, CD9, JUND, WNT11, CDK2, S100B, PIK3CD, RAF1, ROCK2, TSG101, HSP90AA1, CCNE1, DERL3, CNTN6, TANC2, FREM3, TP63, POU2F1, BCR, CDH5, IGF1, EPN3, RAP2A,
TPM1, MAGOHB, PLAUR, CALCA, MSH2, LOX, FLG, ANKRD39, PECAM1, CNTN3, RRAS2
